Impaired cognition
Homo sapiens, DisGeNET, curated associations

UMLS: C0338656
Class: Mental or Behavioral Dysfunction

Associated genes (14):
- APP (amyloid beta precursor protein): score 0.60; CTD; 1 papers
- HTRA1 (HtrA serine peptidase 1): score 0.41; GENOMICS_ENGLAND; 1 papers
- NOTCH3 (notch receptor 3): score 0.40; GENOMICS_ENGLAND; 1 papers
- NECTIN2 (nectin cell adhesion molecule 2): score 0.40; CTD; 1 papers
- CLU (clusterin): score 0.38; CTD; 1 papers
- PICALM (phosphatidylinositol binding clathrin assembly protein): score 0.36; CTD; 1 papers
- CACNA1C (calcium voltage-gated channel subunit alpha1 C): score 0.34; CTD; 1 papers
- SORL1 (sortilin related receptor 1): score 0.33; CTD; 1 papers
- BIN1 (bridging integrator 1): score 0.32; CTD; 1 papers
- FA2H (fatty acid 2-hydroxylase): score 0.31; GENOMICS_ENGLAND; 1 papers
- COL4A1 (collagen type IV alpha 1 chain): score 0.30; GENOMICS_ENGLAND; 1 papers
- CR1 (complement C3b/C4b receptor 1 (Knops blood group)): score 0.30; CTD; 1 papers
- EIF2B5 (eukaryotic translation initiation factor 2B subunit epsilon): score 0.30; GENOMICS_ENGLAND; 1 papers
- TAFA2 (TAFA chemokine like family member 2): score 0.30; CTD; 1 papers
